GO term: cell migration involved in heart development
Species: Danio rerio
Database: Gene Ontology annotations
Description: The orderly movement of a cell from one site to another that will contribute to the progression of the heart over time, from its initial formation, to the mature organ.
Identifier: GO:0060973
Parent terms: is a cell migration; part of heart development
Child terms with annotated genes: cell migration involved in heart jogging (1); cell migration to the midline involved in heart development (10); cell migration involved in heart formation (6)
Aspect: biological process
Evidence codes: IMP mutant phenotype

Genes annotated directly (1):
- s1pr2 (sphingosine-1-phosphate receptor 2): acts upstream of or within, IMP PMID:23318642

Further genes annotated to more specific terms (11):
- cemip2 (cell migration inducing hyaluronidase 2)
- dnaaf1 (dynein axonemal assembly factor 1)
- ednrab (endothelin receptor type Ab)
- fn1a (fibronectin 1a)
- glrx2 (glutaredoxin 2)
- pdgfaa (platelet-derived growth factor alpha polypeptide a)
- pdgfra (platelet-derived growth factor receptor, alpha polypeptide)
- sphk2 (sphingosine kinase 2)
- spns2 (SPNS lysolipid transporter 2, sphingosine-1-phosphate)
- tdgf1 (teratocarcinoma-derived growth factor 1)
- vegfaa (vascular endothelial growth factor Aa)
